Organism: Homo sapiens
Source: DisGeNET, all sources
Class: Sign or Symptom

Score 0.1 to 0.3 (1):
- TRPV1 (transient receptor potential cation channel subfamily V member 1)

Score below 0.1, mostly text-mined (265):
TBCA, TRPA1, BDNF, IL1B, OPRM1, P2RX3, TNF, GRIN2B, NGF, MAPK1, PTGS2, CNR2, MAPK14, P2RX4, TLR4, CALCA, CRK, F2RL1, GPR37, MT-CO2, NFE2L2, P2RX7, MAPK3, TAC1, CXCR4,
AIMP2, ASIC3, GRAP2, AHSA1, RNF19A, POLDIP2, NOX1, MTCO2P12, ADRA1D, HCN2, CA8, CDK5, CNR1, CRH, DPP4, EPHB2, GABPA, GRIA1, GRIN2A, GRM5, IL6, OPRD1, OPRL1, PENK, PRKCA,
PTPN6, CCL2, SPR, NR0B2, NPFF, SLC6A5, SIGMAR1, MCF2L2, SLC12A5, CPEB1, PPP1R9B, ACACA, ADCYAP1, ADCYAP1R1, ADRA1A, ADRA2B, GRK2, AGRP, AGT, AGTR1, AIF1, ANK1, ANXA1, APEX1, APP,
ARRB2, ATF3, AVPR1A, BDKRB1, BRS3, DAGLA, CACNA1E, CAV1, CCK, CCKBR, CMA1, COMT, KLF6, COX8A, CPA1, CPOX, CRP, CRYZ, CSF1, CSF1R, CSF2, CSF3, CTSS, CUX1, CYBB,
CYP19A1, DECR1, NQO1, DMP1, DNMT3A, DUSP2, EDNRA, FABP5, FAT1, FKBP4, FKBP5, FOLH1, FOS, MTOR, OPN1MW, GGTA1P, GH1, GJA1, GLA, CXCR3, GPR42, GRIN1, GRM4, HCLS1, HCRT,
HLA-B, HMGB1, HMOX1, HSPA4, HTR1A, ICA1, IFNG, IL1R1, IL1RN, IL2RB, IL4, IL10, CXCL10, KNG1, LEP, LEPR, MC1R, MDH2, MGAT1, GNE, NOS2, NPY, NTRK1, PDE4D, PIK3CA,
PIK3CB, PIK3CD, PIK3CG, PNOC, POMC, PRKCB, PRKG1, PTGER3, PTGER4, RAG1, ROS1, SORT1, S100A9, CCL17, CX3CL1, SETMAR, SLC2A1, SLC6A9, SLC16A1, SSTR4, TCF3, TEAD1, TH, TIMP1, TLR2,
TNFRSF1B, NR1H2, RAB7A, TFPI2, GLRA3, USP5, KHSRP, PSMG1, IL36R, NR1I2, MBD2, NOL3, ARTN, LPAR2, XPR1, MAGI1, GPR55, COX5A, ROCK2, STX8, PTGES, HDAC4, BMS1, HDAC5, HUWE1,
CACNG2, VTI1B, CXCR6, PSIP1, MGLL, NLGN1, CCT5, P2RX2, NT5C2, KDM6B, ARC, NEDD4L, SIRT1, IL36RN, SIGLEC7, HPGDS, MCAT, MCTS1, GPR132, KCNIP3, MZB1, GDE1, SEMA4C, SLC52A1, NLRP2,
ACKR3, SLC17A7, LPAR5, NLN, HCN3, TP53INP2, HRH4, TRPV4, P2RY12, TRPM8, SPX, PTPN5, STARD13, OPN4, PRRT2, NLRP3, ATPSCKMT, SLC32A1, DYNLL2, PDIK1L, CNKSR3, TET3, DAGLB, RAB7B, RTL1,
GDF6, SMIM10L2A, MIR134, MIR141, MIR143, MIR146A, MIR219A1, MIR34A, MIR451A, SMIM10L2B, OPN1MW2, CCR2, OPN1MW3, PERCC1, CNE7

Disease: Inflammatory pain
UMLS: C0234251
